Organism: Homo sapiens
Source: Harmonizome dataset NURSA Protein Complexes
Set type: protein complex
Association: protein-protein complex associations by identification of protein in complex recovered using IP-MS
Measurement: protein complex by immuno-precipitation followed by mass spectrometry

Genes (127):
MATR3, EFTUD2, THOC1, GTF2I, ACTL6A, HNRNPU, TUBB3, HNRNPM, UBC, PRPF6, DIAPH3, ZFC3H1, PRPF3, USP39, RFC5, LOC285804, STON2, OTOL1, HSPA1A, ABAT, PRRC2A, MKI67, EAF2, SNRNP200, CLCF1,
MRE11, UBQLN1, RBM25, HSPB1, RPS4X, EPRS1, AMPD2, TOP2B, RBM26, CCDC86, SEMG1, EXOSC4, CAMSAP2, HSP90AB1, HRNR, HSPA5, HSPA8, SNRPB, MYH9, EEF1A1, TRIP13, PUM1, FLNA, MTREX, SYNE2,
GAPDH, JUP, RPLP0, RFC4, RECQL, TUBA1C, ITGA6, NMI, E2F3, PRPF4, FAM111B, RBM42, MAD1L1, RAVER1, SART1, CCDC102B, CHM, DDX23, NAT10, CCAR2, HSPA6, S100A7, HCFC1, NOP2, HNRNPK,
MAP7D2, RFC2, ACTG1, SRSF7, TRIM21, RPL10A, KMT2A, ZEB1, EXOSC9, RPL7, LMNA, DSP, TARDBP, PCMT1, NUMA1, PRPF19, SNRNP40, TOP2A, DDX21, DNAAF5, DNM1L, RUVBL1, SNX25, ZBTB21, ZNRD2,
CSTA, CDC5L, NUCLEOLIN, EXOSC2, RFC3, TUBA8, PRPF8, SMARCC2, EXOSC10, PCBP1, HDAC1, PTBP1, POLDIP3, PRPF31, RFC1, VIM, TUBB, CALML5, DDX5, NPM1, DCD, HSPA1L, FCHSD2, NDRG1, RUVBL2,
TUBB4B, ASAP2

Gene list: BL9428 (C7orf20)
